Organism: Xenopus tropicalis
Source: Gene Ontology annotations
Aspect: biological process
Evidence codes: IEA electronic annotation

Genes annotated directly (3):
- kdm3b (lysine (K)-specific demethylase 3B): acts upstream of or within, IEA
- alkbh4 (alkB homolog 4, lysine demethylase): acts upstream of or within, IEA
- kdm3a (lysine (K)-specific demethylase 3A): acts upstream of or within, IEA

Further genes annotated to more specific terms (1):
alkbh1

GO term: demethylation
The process of removing one or more methyl groups from a molecule.
Identifier: GO:0070988
Parent terms: is a metabolic process
Child terms with annotated genes: oxidative demethylation (1)
